Gene list: Top 500 up genes for SARS-CoV-2 infection in Mesocricetus auratus hamster blood Day 5 from GSE162208
Species: Homo sapiens
Database: Enrichr library COVID-19 Related Gene Sets 2021
Study: GSE162208
Set type: gene sets from coronavirus studies: infection signatures, host interactors and screen hits
Resource: https://maayanlab.cloud/covid19/

Genes (267):
ACP6, ACSBG1, ADAR, AIFM1, ANKRD1, AP1M2, APOBEC1, APOL6, ASNS, ATF4, ATP6V0C, BABAM2, BAIAP2, BCAS2, BCKDK, BEX3, BRCC3, BRIX1, BTF3, BTG3, BUB1, CAMK1, CCN2, CCND1, CCNQ,
CCT5, CCT6A, CCT7, CCT8, CDC123, CDCA7, CEPT1, CFAP36, CFL1, CFL2, CHAC1, CHCHD3, CKS1B, CKS2, CLDN7, CLIC3, CMC1, CNIH1, COPS2, COPS3, COPS5, COX5A, COX6B1, CSNK2B, CWC15,
CXADR, CYSTM1, DENR, DNAJA2, DOK4, DPY30, DTD1, DTNB, DYNLRB1, E2F5, EDF1, EIF2AK2, EIF2B3, EIF2S2, EIF3I, EIF4EBP1, EIF6, EMC7, ENO3, ERGIC1, ERH, ERP44, ESD, ESRP1, FAU,
FKBP4, GBP2, GBP7, GCAT, GLRX3, GMPS, GPX4, GTF2A2, GZMA, GZMB, H2AJ, HAX1, HCFC1R1, HELZ2, HES1, HINT1, HM13, HMGB3, HMGN1, IFI44, IFIT2, IFITM2, IL2RB, IMMP1L, IMMT,
IRF7, IRF9, ISG15, ITGA3, KIF23, KLRK1, KRT19, KRTCAP2, LAG3, LAMA5, MAGOH, MALSU1, MAOA, MAPK6, MCTS1, MDH2, MECR, MED10, METTL9, MIF, MRPL2, MRPL21, MRPL24, MRPL28, MRPL38,
MRPL45, MRPL47, MRPS18B, MRPS21, MRPS22, MRPS24, MRPS33, MRTO4, MTCH2, MTFR1, MTHFD2, MX1, MX2, MYOF, NAA10, NAA20, NAA38, NAMPT, NAXE, NCR1, NDUFA12, NDUFA3, NDUFA7, NDUFB4, NDUFB6,
NDUFB9, NEDD8, NIP7, NLRC5, NMD3, NOD1, NOP14, NSFL1C, NUDT2, NUPR1, NUTF2, OLA1, PCK2, PCNA, PDCD6, PFDN4, PHGDH, PIM3, PKP2, PMF1, PMM1, POLB, POLR1D, PPID, PPIL1,
PRDX1, PRF1, PRICKLE4, PRMT7, PSMA1, PSMA2, PSMA3, PSMA5, PSMA7, PSMB2, PSMB4, PSMB7, PSMB8, PSMB9, PSMC2, PSMC6, PSMD12, PSMD7, PSPH, RAB28, RANBP1, RBM8A, RER1, RFC4, RHEB,
RIGI, RLIM, ROMO1, RPL24, RPL27, RPL32, RPL35, RPL36AL, RPL37, RPL9, RPS27, RPS27L, RUVBL1, RUVBL2, S100A11, S100A6, SARNP, SBDS, SCNM1, SEC13, SEM1, SERBP1, SF3B6, SIGLEC1, SLC25A4,
SNRNP27, SNRPA, SNRPA1, SNRPD2, SNU13, SRM, SRP14, SRP54, SSBP1, SSNA1, STARD3NL, STAT1, STK39, STMN1, TAP1, TBCA, TFPT, TIMM17A, TIMM50, TIPIN, TMA7, TMEM11, TMEM147, TMEM258, TMEM88,
TMSB10, TNFRSF12A, TNNT2, TOMM7, TSG101, UBA7, UBE2D3, UBE2I, UBE2V2, UBXN1, UXT, VAMP8, VMP1, WDR38, YIF1A, YTHDF2, ZCRB1
